Organism: Mus musculus
Source: MSigDB 2026.2.Mm, GO biological process

Members (70):
Homer2, Nlgn3, Grin3b, Ptger1, Plcb1, Grin2d, Ncstn, Slc1a1, Gria1, Grm8, Grik1, Grid2, Gria2, Prnp, Grin1, Cpeb4, Gm527, Cx3cl1, Trpm1, Pick1, Grm4, Grm3, Ptk2b, Grin2b, Grik3,
Gria4, Grid2ip, Fmr1, Kcnb1, Shank3, Necab2, Homer1, Homer3, Shank1, Sstr1, Ephb2, Ifngr2, Grin2c, Grik2, Adrb2, Gria3, Nrxn1, Nlgn1, Ccr2, Dlg4, Ccl2, Grm6, Grin3a, App, Fyn,
Grik5, Frrs1l, Camk2a, Cdk5r1, Rasd1, Ifng, Atp1a3, Grm1, Grin2a, Mef2c, Gnaq, Plp1, Grik4, Grm2, Grm5, Unc13a, Grip1, Cln3, Grid1, Grm7

Set: GOBP_GLUTAMATE_RECEPTOR_SIGNALING_PATHWAY
glutamate receptor signaling pathway
Exact source: GO:0007215
